Organism: Homo sapiens
Source: miEAA, miRWalk GO mature

microRNAs (2):
- hsa-miR-148b-3p
- hsa-miR-335-5p

microRNA set: GO0035811 negative regulation of urine volume
